Organism: Mus musculus
Source: DIANA-TarBase v9

Targets supported by HITS-CLIP (15):
Ccnk, Epha4, Gls, Gmcl1, H1f2, Hipk3, Il2rb, Lif, Nbeal2, Nlrc5, Ppp4c, Slc25a25, Susd6, Tnfrsf9, Txlna

microRNA: mmu-miR-6999-5p
